GO term: positive regulation of cAMP-dependent protein kinase activity
Species: Mus musculus
Database: Gene Ontology annotations
Description: Any process that activates or increases the frequency, rate or extent of cAMP-dependent protein kinase activity.
Identifier: GO:2000481
Synonyms: positive regulation of 3',5' cAMP-dependent protein kinase activity; positive regulation of 3',5'-cAMP-dependent protein kinase activity; positive regulation of adenosine 3',5'-cyclophosphate-dependent protein kinase activity; positive regulation of ATP:protein phosphotransferase (cAMP-dependent) activity; positive regulation of cAMP-dependent protein kinase, intrinsic catalyst activity; positive regulation of cyclic AMP-dependent protein kinase activity
Parent terms: is a positive regulation of protein serine/threonine kinase activity; is a regulation of cAMP-dependent protein kinase activity
Aspect: biological process
Evidence codes: IDA direct assay; IMP mutant phenotype; ISO sequence orthology

Genes annotated directly (4):
- Sirt1 (sirtuin 1): involved in, IDA PMID:18687677; ISO
- Adcy10 (adenylate cyclase 10): involved in, ISO
- Rapgef2 (Rap guanine nucleotide exchange factor (GEF) 2): involved in, IMP PMID:16272156; ISO
- Spatc1l (spermatogenesis and centriole associated 1 like): acts upstream of or within, IDA PMID:30026308
